Transcription factor: ZNF582 (zinc finger protein 582)
Species: Homo sapiens
Database: ChEA3 tissue library, hematopoietic
Content: genes co-expressed with the factor in samples of this tissue

Co-expressed genes (300):
RP11-814M22.2, AC151960.1, RP11-107C16.2, KRABD1, RP11-300D11.3, NDUFS5P5, DOCK3, HSDL1, RP11-1212A22.7, BTF3P14, MESTP1, TMEM43, CCNT2, UQCRBP1, AC018755.16, XXCOS-LUCA11.5, RP11-507K12.1, RP11-252A24.8, UOX, SPATA2L, FMO10P, INTS4P2, BRWD3, RPL18AP2, MRPL50,
COX5BP8, C19orf38, RP11-778J16.2, AC108479.2, C18orf54, LIPT2, TMEM255A, C8A, ETFDH, RP5-837I24.5, RP11-432B6.3, TPM3P4, TMOD2, RP11-885L14.1, ATP6V1E1P1, SETP9, SUMO2P6, GCAT, EDN2, CCNHP1, SLC16A6P1, RP11-183C12.1, RP11-963H1.1, CTA-268H5.9, CCT6P2,
UQCC3, ZNF660, AC005534.6, UBN2, TDRD6, RABGEF1, RYBP, PARD3, RPS3AP9, SUCLG2, EGR2, INTS4, SNX6, CTA-215D11.4, RP11-136C24.3, RP11-377K22.2, RP11-216N21.2, ARPC3P5, RNASET2, NT5C3B, RP11-6C10.1, TMED8, BTF3P10, C5orf22, RP11-566K19.8,
LSM3P3, SNRPCP2, SUMO2P8, IDH3B, ZBTB14, INTS4P1, CCDC73, RPSAP37, CTNS, TRIM51, MLX, PRKACB, RNF170, EEF1GP2, BMP2KL, RP1-92C4.1, EEF1GP4, NOL8P1, RPL23AP59, RP4-635A23.4, HNRNPUL2, RP11-401E9.3, RP11-112N23.1, BNIP2, NEDD8-MDP1,
RP11-108M9.5, HSPE1P6, RBM12B, RP11-490G8.1, CTD-2290C23.1, RP11-178L8.1, DUX4L28, SETP8, TRIAP1, ITGA2, CHST7, NPM1P11, MED28P8, SAP30L, C11orf65, UBE2CP2, BTF3P5, COX7A2P2, IFT38, RP11-342F17.1, RP1-121G13.3, AC092106.1, RP11-624D20.1, AC009961.2, TXNDC9,
KIAA1586, ACAD11, CTD-2331H12.5, UNC50, RP11-640N20.6, ITGAD, RP11-629F19.1, SP4, RP11-420K14.3, RP11-64K7.1, AF196972.10, AC092610.12, OR52P1, SETP1, CTA-85E5.6, RPN1, HK2, ATXN7L1, CATSPER4, HCFC2, CNOT6L, AP1M2, ALMS1P1, AC127391.3, RPL5P14,
RP11-420K14.2, GPR27, RP11-324J13.1, DCAF13P1, PTER, SACK1C, RP11-405A12.1, RP11-941H19.2, VWDE, ATP6V1E1, ZAR1, MS4A5, YIF1A, RABGAP1L, VPS35P1, RP11-613M10.9, RPL21P12, HNRNPCP3, VAPA, TRBV5-8, RPL30P1, BUB1, RP5-1009N12.1, MPP2, SLC10A6,
RAB40AL, RP11-42D20.1, SMURF2P1, MAOA, KDM1A, DDX23, RPL29P30, SSTR3, CABP5, IL17F, RP11-448G4.2, C1orf53, RP11-8H2.1, MEST, TOB2, ZNF275, CWC15, ZBED5, RPL30P7, RNF34, RPS20P35, TCERG1, RP11-39H3.1, ZSCAN9, BTF3P9,
DDX18, RP3-477O4.5, RPS3P7, TMSB10P1, TOM1L2, ATP5PBP1, CTD-2161E19.1, AC005336.4, XPNPEP2, RPS2P28, PHF23, CKS1BP7, HACD4, CTD-3105H18.5, EIF3KP1, RP11-556O9.3, ETFRF1, GPR141, HSF2BP, RPSAP17, RP11-210N13.1, WBP1, LGALS7B, IFT54, RPL17P41,
RARRES1, BLVRA, RP11-5O23.1, REXO4, RP11-1H15.1, RP11-820I16.2, IMPA1, ATP4B, AC079753.5, RP11-155G14.5, ZFAND2A, PRKG2, PVRIG, IQGAP2, SOD1P3, RP11-2P2.1, CNGA1, AMELX, PIAS3, AC018867.1, TCF21, HSPE1P3, SRRM1, VMA22, NPNT,
RP11-514P8.6, CACUL1, SEMA3A, AC092933.3, RPL5P27, RP11-435F17.1, ZXDB, PCDHA13, PRPS2, OR7E25P, SIGMAR1, RPSAP18, RPL23AP77, CDK17, RP5-1173P7.1, EEF1A1P2, IARS1, FOLH1, SLC25A31, RP11-849F2.10, RPS15AP34, BNIP3P5, RP11-158L12.2, RP11-335E14.1, CDC42SE2,
ORC4, RANBP3, FAM185A, ZNF614, RBM45, HNRNPCP4, FAM229A, UBE2FP2, RP1-27C22.1, AC016727.3, RP1-292B18.1, POLR2F, VN1R107P, PCNAP4, CD300LF, CTD-2086L14.1, LRTM3, CASP6, CTD-2509G16.1, RP11-201O14.1, AC022210.2, C19orf81, DCAF8, LRRC8A, RP11-694O4.1
